Hypertensive hypokalemia familial
Homo sapiens, Enrichr library Rare Diseases AutoRIF Gene Lists

Set type: genes associated with a disease
Resource: https://amp.pharm.mssm.edu/geneshot/

Genes (16):
- ACE (angiotensin I converting enzyme)
- CYP11B1 (cytochrome P450 family 11 subfamily B member 1)
- CYP11B2 (cytochrome P450 family 11 subfamily B member 2)
- CYP17A1 (cytochrome P450 family 17 subfamily A member 1)
- FH (fumarate hydratase)
- HSD11B2 (hydroxysteroid 11-beta dehydrogenase 2)
- KCNJ5 (potassium inwardly rectifying channel subfamily J member 5)
- OSR1 (odd-skipped related transcription factor 1)
- PIP (prolactin induced protein)
- POMC (proopiomelanocortin)
- RET (ret proto-oncogene)
- SCNN1B (sodium channel epithelial 1 subunit beta)
- SCNN1G (sodium channel epithelial 1 subunit gamma)
- SLC12A3 (solute carrier family 12 member 3)
- STK39 (serine/threonine kinase 39)
- WNK4 (WNK lysine deficient protein kinase 4)
